Organism: Homo sapiens
Source: Harmonizome dataset JASPAR Predicted Human Transcription Factor Targets 2025
Set type: transcription factor
Association: target gene-transcription factor associations predicted using known transcription factor binding site motifs
Measurement: association by computational motif search

Genes (2500):
SPATC1L, SLC39A13-AS1, ENTPD8, H3C7, CT45A8, H4C15, OPN1MW3, OGFRL1, CT45A10, KRTAP5-7, H2BC4, CT45A7, LY75-CD302, H3C13, GDNF, H2AC11, ISL1, KRTAP5-1, LRRC74B, RORA, TECR, PIGU, RUFY4, SPDYE8, ZNF83,
STK24, SMIM43, OR11L1, ARHGAP17, SFRP2, ANKRD37, KAT6A, ELOF1, PHTF2, SMIM29, RGL4, MAS1L, NTN3, ST20-MTHFS, RNASE7, MTFR1, OR7G1, CAPN10, DPY19L2, SEC14L2, NECAB3, ETV1, SLC9A7, SRMS, NBPF10,
LTBP3, CYP4A11, PLXNA1, SRPK3, GSTT2B, DMTF1, NOTCH2NLB, SERPINA9, CHORDC1, FILIP1, SMIM44, MSANTD3-TMEFF1, HMGCL, GPR157, TMEM185B, LEPROT, DBH, ARL17B, RAET1L, TMEM259, CHD6, VSNL1, UCP2, TMCO1, TRMT44,
TBC1D3G, DUT-AS1, CHRNB2, CRY2, EID2B, HECTD3, ADAMTS13, LIF, EPB41L4A, EPC1, ARRDC2, AJM1, LRTM1, SNX14, SLC25A37, POLR3K, SNRNP25, PGF, ANG, PDE8B, CRB2, RIPOR1, FAM25G, KLK9, FAM156A,
MOGAT2, RBL1, TMSB10, LIMD2, KRTAP5-2, CDK5R1, EDARADD, LENG8, FRYL, ZBED1, DHRSX, SELENOP, DOK7, GUCY2C, SLC10A6, RSU1, PSMD12, SYT12, ZDHHC11B, UROD, DEGS1, AMACR, GGCT, ATPSCKMT, GLOD4,
MRM3, CT45A5, ASDURF, CACNA2D1, DHDDS, ANXA8L1, CEACAM19, USP17L8, DCAF4L2, DHX38, KRTAP5-4, AK1, P3H1, EPHX2, ACAP2, SMIM32, CHRNA4, LILRA6, IFT74, ITIH5, POTEF, BCL11B, TRMT9B, SLC35D2, ZXDA,
XPNPEP2, SPATA17, ADPGK, SAMD11, POLR1D, SUCLG1, SLC16A3, IDS, TRAM2, EPHA1, PLCB4, AZIN2, GSTP1, SLC16A2, ELMOD3, GUCA1ANB-GUCA1A, TNXB, VGLL2, METTL24, PRKCSH, SOCS4, SGPP1, TSPY10, GLI1, TMEM203,
NDOR1, PLCH1, SLC51A, ZDHHC19, AQP12B, CFDP1, KIAA1549L, GLYAT, AMY1B, LDLRAD1, GALP, ZNF529, HSF5, S100A9, RAB43, LRRTM2, RPS5, FCRLB, SMOX, SLC15A4, PTGER3, ZNF547, OR1S2, ACTL7B, ZNF417,
RRM2, CCL13, ACTL9, PPP1R15B, CYBC1, SSH3, PSENEN, PROC, MICALL2, RPS6KA2, CDK11B, KIF20B, FDPS, DNASE1L2, RAB9B, SRD5A1, NSUN2, OTUD6A, IZUMO3, FERD3L, PTPN2, SMPD3, ST7L, RAI14, LIMS2,
PAM16, PLXNB1, KRTAP3-3, ALG14, SLC39A11, DHX40, ADAMTS20, PNPLA7, METTL18, CCDC107, H2AC1, CILP2, CBLN2, STIP1, SLC35A5, KLF11, SCYGR3, SLC24A3, LMNB1, EFCAB8, PSEN2, MAP10, SLCO3A1, BRICD5, KIAA0408,
DNAL4, NPIPA8, ANAPC10, TMEM245, COPS3, SUMF1, SDCBP, FGF7, COLEC12, ERLN, FRMD5, SPATA13, LMBR1, FRA10AC1, UNC45A, SIRT4, SPANXN4, SARAF, CDH17, GPBAR1, AIFM2, FGF16, DUSP22, UGGT2, SPHK1,
ETHE1, ITGB4, NME7, BLZF1, KCNH8, XCL1, OR10J5, ANKRD42, KRT26, TXNL4B, WDR75, LHFPL6, NEUROG3, MFSD11, TAB1, NMI, KRTAP10-4, OR10A2, ZFPM1, POLK, MTERF1, PTCD1, ATP5MF, ATP5MF-PTCD1, CCDC18,
MYO7A, LYSMD4, SENP1, STRIP2, SRSF1, CCT5, RRAS2, SRGAP1, C1QTNF8, PXDN, GPATCH8, OCEL1, GNPDA1, LAPTM4B, CXADR, PM20D1, MTUS2, SEC13, SRFBP1, LMTK2, PPP6C, OR6T1, TLCD3B, PICALM, ZMAT5,
CES1, FUOM, KCNG4, RRP9, HR, NDUFAB1, RUMY4, SDF4, NFAT5, UCN, TDRKH, NTMT1, MMP21, ZCCHC24, AGAP3, STAT3, OR2AE1, TFRC, ZNF398, IPO8, CH25H, MYL10, NISCH, TAF11L7, RPS29,
PRMT9, CCNE1, NAT8, PACS2, TEKT1, CCR5, MRPS34, CNRIP1, USP48, ATP13A1, GPX1, GAL3ST3, POC5, RFX3, MAT2A, ARHGAP26, TSTD1, FGF13, SVOP, NKAIN1, GPR119, S100A14, TIGAR, FNDC9, KCND1,
TENT5B, MMP28, TMEM231, NCAPG, UBP1, TMF1, SLN, EGFL7, SOHLH1, TFF3, SACK1A, KANK4, CYP7B1, ACTN3, IL31RA, MPZ, NAPRT, CERCAM, TC2N, CDH6, CTAGE8, KLHL17, PWP1, PHYHIP, FBXO2,
GPR31, SPAG5, L1TD1, OSCP1, ZKSCAN2, RHOT2, GTF2IRD2B, USP2, NEK10, MTR, DEFB105A, ZCWPW2, AP2M1, SPACA5B, EIF4A3, PROSER3, CAMK2B, ACTBL2, RBPJ, POLR3H, SLC4A3, SPC24, ANGPT2, DNAJC1, RSF1,
UBL3, SLC2A7, ABTB2, BAG5, CPNE2, SYT14, KRT78, KRTAP13-3, RPS4X, FMO4, RDH11, KRT4, IGFL3, CEBPD, PRKD2, FAM114A2, MFAP3, ITM2A, CENPF, SAMM50, PDIK1L, AURKAIP1, AGXT, NRG2, KCNJ3,
LRIG3, HSPA4L, P2RX1, CILK1, PJA1, KCNK17, NLRP2B, KRT33B, OR4S2, ESCO2, OPN1LW, CRISP1, CENPW, GPSM1, RGPD1, SLC46A2, CYP3A5, RPE, CD302, PCDH18, TMEM243, SCG2, RSPH10B2, TNIP1, ZNF382,
RBMY1D, MGAT4B, COL23A1, ZNF804B, SAMD14, SLC1A4, ARTN, GPR152, TSPAN32, MCCD1, SERPINA2, HES5, ADORA3, AOC2, UTP15, UBA7, ADRB3, TRUB1, SQSTM1, CD200R1, CCDC87, CCS, WDR3, KLHL25, CALB1,
WNT2B, OR10H2, SETBP1, HCAR3, PKP1, CCDC25, CTAG1B, NR0B1, CYP4V2, TRPV4, DNAL1, PRODH2, SCN1B, SEC16B, RTL3, ZBED2, POTEB3, DNASE2B, IL17RC, DDX5, NLRP4, PPP1R15A, MAP2K5-DT, PPP2R3B, SPANXN1,
MMAB, IL17F, RFX5, U2AF1L4, RFX7, RPS19, VASH2, OR2Y1, GP5, GALK1, RAB27B, SASS6, TRMT13, TUG1, MORC2, GALR1, ZNF45, ERGIC2, RASGRP4, MOGAT1, MED27, TMED6, ACOT9, MYCBP2, ZNF33B,
AS3MT, TBC1D3I, ABI3BP, KAT8, EP300, RAB7A, WBP4, BLTP1, HYAL2, TRIM5, OR56A3, DGAT2L6, MYADM, CYB5R4, ABI2, EIPR1, CBR1, MED9, PRSS21, TMEM120B, CNOT10, TTF2, NRDE2, CELSR2, SLC35F2,
RAB39A, NEIL2, PPP1R9B, SPINT2, MTA3, DTYMK, ARPC4-TTLL3, ZC3HAV1L, ADAM28, ASB9, ALG2, SEC61B, RPIA, CDK11A, SUN2, PLPP5, CLEC14A, TEKT3, MRNIP, GTF3C1, KATNIP, PRRT2, UCK2, TBX20, DSPP,
DOP1B, MEGF6, USPL1, MRPL37, FXYD4, NOL11, PLG, PLA2G4C, ZNF114, SLC25A6, PNN, PLPP6, PMVK, PLPP1, MPC1L, COG7, SEC14L3, POLD1, RPSA2, GPC2, STAG3, OR2V1, RSKR, VSIG2, SLC10A1,
SIL1, NRDC, PRSS23, LILRB5, ANKRD35, CAPN7, ACTR10, SYNPO, DAAM2, HEBP2, IL6, RHBDL3, SRRM5, ORMDL1, MUSK, NGLY1, OR8B8, MT1G, ADTRP, MPDU1, TLX1, BCKDK, ARMH3, RRP8, ILK,
ASMT, LGALS4, PNO1, PHGDH, LCE6A, RPP40, GMPPA, PDZD2, BRS3, CEBPZOS, PRR15, BOLA1, H2AC21, CENPU, TBC1D21, ACYP1, PPFIBP2, GTF3C4, SLC6A20, PTRHD1, MRLN, IQCN, TCN2, PES1, LMNB2,
FBF1, PRR35, DNAJC12, CD244, GSTA4, CEP295NL, ATCAY, CCDC17, WNK3, ATRIP, NLRP6, ZNF280C, DYNC2I2, IQCF5, RNASE3, RETNLB, RPRM, MYZAP, TMEM101, HRCT1, PIGL, SCN4B, ZMYND8, STRN, BLK,
ZFP14, POLR3C, RNF115, ZNF616, KAZN, CSF3, OR2B3, QSOX1, BCL2, CDC34, CD1B, ANKRD42-DT, ACACA, TADA2A, POLN, HAUS3, FAM89A, KCNA4, HTR5A, NUBP2, BMX, TAS2R38, CNNM3, PVRIG, GLRA1,
MRM1, MRGPRG, SDC4, CCDC187, CASP1, RPLP2, TVP23C-CDRT4, RNF11, POLG2, S100A7A, RNFT1, MEAF6, NDUFB3, MT1E, OR11G2, MYRIP, EPOP, DCXR, DOK2, IGFLR1, RBM26, VGLL4, TEX14, IGBP1C, ZNF425,
RHOBTB2, GPIHBP1, CRTAC1, GLT8D2, HCFC2, MAGI1, ADGRD1, NPY4R2, OR7G3, DEXI, DCAF4, TNFAIP6, MPP2, WDR11, SLC6A19, DPEP3, BCLAF3, ZBTB7A, ZNF628, TTC14, KBTBD8, GLIPR2, SLC4A8, FGD3, IPO5,
PLIN2, DIPK1B, CFAP418, FAM120B, H2AC7, OR52R1, SPDYE18, ABHD1, CCDC28A, NCAPD2, PPIL3, TAS2R31, LDHA, OR10G3, NUB1, WFDC3, DNTTIP1, CA12, CLASRP, PSMD6, DDX23, MYLK3, SERAC1, NEGR1, OR1A1,
OSBPL8, ZNF331, PRXL2C, PLPPR2, SLC28A3, COX7B, GDF2, SH3BGRL, TSC1, APOBEC3A_B, MIS18A, NLRP2, PLCG1, AP3M1, CYP4F2, PTGER1, HNRNPCL1, HNRNPCL3, TRIM49D2, TRIM4, CALM1, TP53RK, TNPO3, TMED5, HTR6,
CEBPZ, NDUFAF7, AK8, FKBP14, VSIR, TAGLN, ANKRD45, SLC38A3, HHEX, OTUD5, MRPS16, DNAJA4, RAB33B, GSTA3, STAT1, ACBD6, NANOS2, TMEM182, SLC67A2, DAPK2, NXPH3, LRRC30, TYMS, TAF1, PIGBOS1,
TIAM1, GINS4, CPAP, ZNF843, FMN1, OR51V1, ENHO, NHEJ1, COQ10B, MASP2, SLC26A8, CHRNA2, PRPF38B, CHIC2, NAPSA, TCEAL8, TULP1, ITGA9, SPTY2D1, CCN4, PARP3, CADM1, NOC2L, TPSB2, HECA,
SLC25A48, HSD17B3, SEMA6D, TTLL13, UBE2J2, NEB, TONSL, LINC02762, PPP1R26, OR6B2, PABIR3, TMCC3, KRTAP16-1, OVGP1, STYXL2, KRTAP9-6, SPC25, ATP6V1C1, H4C7, CLIC3, SCYGR1, FLT1, DMAP1, NBPF6, POLR1G,
NUP50, CARD16, RNASE4, SURF1, SURF2, MGP, TTC24, ITGAE, TENT5C, POLR2J3, LRRC49, N4BP2, PPDPFL, MED23, ENPP3, ALPK2, RETSAT, GIT2, OSTC, TUBGCP6, BCL10, C1QTNF4, CHCHD5, PTOV1, ZNF155,
TRIM26, PIK3IP1, TMEM254, VPS26C, LY6G6C, HERC2, ADCYAP1R1, SERBP1, TBCB, CLEC1A, MYL6, NIPSNAP3A, SYNM, SPATA2, LCN2, MYH3, PTP4A3, PARPBP, NUP37, GNAT2, SLC17A6, HNRNPCL4, CCDC134, TUBB6, PEX10,
GUCA1B, NRF1, TTC21B, MAG, HIP1R, DISP3, NTSR2, ANKRD44, EEF1AKMT4-ECE2, PLRG1, TLNRD1, PDS5A, ZNF254, USP51, YRDC, HYI, ANAPC11, BEX4, ACACB, TBC1D28, PDE6A, RNF141, CEACAM21, SLC22A23, CCNY,
CYP3A7-CYP3A51P, LPAR3, SERPING1, RASA4, RASA4B, PHETA1, CPNE1, LOXL4, LILRA4, DDX47, TCERG1L, TPSG1, CD79B, SSTR1, CHMP4B, SELENOH, PPT2, COPS8, LRR1, STARD8, ARL15, ZDHHC24, PSMG2, SPIRE1, MARVELD1,
TMEM269, LARP7, ALDH3A1, ZHX1, NFIB, ZC3H18, WASHC3, LONRF3, PTX3, CCL8, RPS20, NOP2, PGAP1, PTPDC1, D2HGDH, RWDD2A, SPDYE11, SPDYE17, SPDYE12, EXOSC6, COQ10A, MFNG, SRSF11, LRRC40, CYP2W1,
PTGDR, HBD, LCNL1, SLC25A38, POLR1B, KCNJ5, CLVS2, EME2, KCNMB1, PARD3, POMT2, TMPRSS4, PCDHGA8, CPNE6, SUMF2, MCOLN2, DMD, STAM2, LDB2, LIAS, RPL9, IRF5, KYAT1, HAUS1, ATP5F1A,
SMIM10L2B, CETP, ATP6V1B1, RSAD2, OGG1, DNAJB4, CTNNA3, ADAM29, GLRA3, SND1, ANAPC5, TACR1, MICOS10, CPA1, EED, ABCD3, SERGEF, AREG, TMSB15C, ARHGDIB, OPCML, SPNS1, TOR2A, PTGDS, UGT1A6,
USP11, WDR97, CCL24, SNX25, MIDEAS, SUSD3, ANAPC16, PLIN4, SLA2, TSPAN4, H2BC1, STK4, JAM2, RGS8, STAB1, PLEKHA5, M1AP, DPY30, INSIG2, KRABD1, NPY5R, MYMK, CDH2, RGPD8, AGAP5,
MAP3K19, HSFX4, NBPF14, MAPRE2, OSBPL5, ISX, SLC31A1, FUCA1, KRTAP13-2, INSL4, RFLNB, BRDT, SLC38A5, GBP1, FAH, TMEM185A, MAGEB6B, OR11H6, CORT, CDK7, SFXN5, AIRE, CAPZA3, PLCZ1, NKX3-2,
HERC4, GBA1, TAB3, VPS35L, XPO4, OR4F29, OR4F21, OR4F16, SUN3, CCDC152, MTIF3, SFI1, MYO1A, TRARG1, KLHL3, GPR6, GMNN, ATG14, NICOL1, RCOR3, ZNF488, RRP7A, TMEM129, FKBP3, SLC25A19,
CYTH4, MAPK8IP2, COL4A6, RPS15A, PTAFR, GPR22, OTULINL, ZKSCAN8, LOC124905743, SGCB, OLIG1, CTAGE9, CTAGE6, RSL24D1, HS3ST4, KRT27, YPEL1, MRPS25, NRL, LIN7C, ATAT1, IL17RB, SACK1F, RPF1, TXLNB,
PGK2, PPP1R3B, PTRH2, SNAPC4, OPN4, SLC46A3, SLC5A1, SGTA, TIMP4, ETS2, TM6SF1, KRTAP4-3, LYPD6B, GFRA4, PIK3CA, PKD1L1, GATD3, SELENOS, ARHGAP29, ACTG2, PRR11, LCAT, ERVW-1, STARD6, TNFSF14,
CFAP20DC, WARS2, SLAMF9, GLRX, ARFRP1, PCDHB11, TJAP1, H2BC3, EXO5, HEXB, PRPSAP2, OR51G1, CHCHD2, MMP8, FBXL15, TSPAN1, B3GALT5, DUSP2, TOPAZ1, STRN3, DNAH9, MUS81, DUSP6, CCND1, CRYL1,
SYNPO2, RAB21, EEF1D, E2F1, RTP5, SLC38A1, ASAH1, FAM236B, SLC39A14, TRIM41, TESPA1, PRH2, OR5B2, CHL1, RAB26, LRRC28, ASB8, NOB1, PLPPR5, IL17C, ALDOC, HGS, USP17L3, HHLA1, ITLN2,
LCN8, RTN4RL2, NRARP, NPSR1, EMP1, AGAP9, SIGMAR1, GALT, SLC25A32, TMEM89, EPHB1, PPAN-P2RY11, LYZL2, MMP12, AUP1, PPP1R3G, HTRA2, TRIM35, PTK2B, ATG13, ADGRA3, OR13C3, TRAM1L1, ARL16, STOML2,
LGI2, DEFB125, PRAMEF19, VSIG8, LRPAP1, AAMDC, NANOS3, CST7, IRAK1, KDSR, LNX2, SNRPD2, FAM120A, GIMAP4, ZMYM6, VIPAS39, PLA2G7, SPDYE3, COL4A2, PRPH2, KRTAP10-11, CABP4, NQO2, OLIG3, TGDS,
RPS26, PCDHB16, GTPBP8, STAT4, ATP6AP2, CDRT15L2, HPR, CHAD, PRSS16, GNA14, QSOX2, PLA2G12B, DLG5, INHBA, PSG6, PSG4, NARS2, TP53BP2, ZNF160, CLEC1B, BTBD16, SLITRK5, KRTAP11-1, BPHL, HLA-DOB,
FGF12, GPT2, UCN2, MTFMT, TERF1, RNF186, CRYBB1, LAG3, SLC7A4, TPR, ODR4, ZBTB41, GRID1, LCE2D, TRIM31, CDK9, LY96, SACS, FGFR1OP2, INTS13, LINC02893, ALG1L2, RAB5C, SNW1, NRTN,
ZSCAN30, MANBA, DMRTA1, TRIB2, RNF222, DMGDH, KANSL1, CNOT6L, QSER1, TARBP1, TTR, MINAR2, TMED4, SENP8, SLC2A9, ATP6V1H, LNP1, TOMM70, CCDC32, SLC30A4, SLC6A14, ESCO1, ANKS3, DNAAF8, METTL4,
NDC80, MPP3, CLIC6, SSTR2, CD1C, KRT15, ZRSR2, CTNNA2, CPHXL, CFAP20, PBX3, RHOXF2, ELP3, CYP2R1, CROT, TCFL5, TRAPPC4, RPS25, TMEM51, ACSS2, DUSP12, ZNF185, PTPRR, YARS1, SLC27A5,
TIRAP, BOLA2B, GHRL, ELP5, BSCL2, NABP1, MED29, AASDHPPT, KRT34, TLCD3A, SST, EXPH5, CNOT6, HHAT, GOSR1, NPPC, FCRL3, CCNYL1B, MRGPRE, CREBZF, TUSC2, GFRA1, F8A3, NCALD, TNNI3,
MTCH2, MAGED2, CLPS, ARL3, NFS1, ROMO1, GDAP2, ARSI, MATN4, PRTG, SORBS2, LRP11, MAN1A1, SYN1, CST2, DDX59-AS1, TAC4, GALNT9, SLC35G3, REG1B, P2RX3, TMPRSS9, METTL13, CEMP1, ZIM2,
PEG3, MEI4, RNF32, KIR3DL3, IQCJ-SCHIP1, MASTL, BIRC7, STIMATE, STIMATE-MUSTN1, SPRR2G, ACADS, EPHA7, IL1RAPL2, NKG7, AURKC, LEMD3, TEX53, CAND1, CELF4, WDR33, EGR1, BFAR, PARN, NIPSNAP2, TNPO2,
LOC112694756, OR2A4, CDC16, TNR, ACAD10, C6orf89, TMEM125, CLDN15, PCGF6, TRIM67, HELT, CDC25C, SULT2B1, FYRD1, TFF1, SLF2, CSKMT, ITGB6, BRCA2, ZAR1L, ST6GALNAC3, TM4SF1, SNRPA1, FSIP2, TBC1D3,
TBC1D3B, TRIM63, RNF26, PCED1A, GPR132, PRIMA1, MGST3, PGPEP1, LRRC63, TMEM94, GNL2, MYL9, MAP2K6, TNFRSF18, SPATC1, RGS12, CCDC69, WDR31, PITX1, SPRTN, XAGE2, RAB32, ANKRD16, CDC42SE2, NDUFC2,
TOX4, PNOC, DQX1, SCX, OTUD4, ACTR3C, SLC39A1, IGSF21, ADGRG1, RPL13A, CDC42EP2, RBFOX1, ATG3, MYO1H, KCNK4, EXOC3L1, TMEM187, HCFC1, TRMU, SOX9, OPHN1, GUCY1A1, CNPY2, MLEC, PCNX2,
TLE7, NDRG4, MLXIPL, STING1, RECQL5, PRKCG, SPAG7, GLRX3, PLD6, PTPRA, KBTBD3, DKK3, RAI1, PRB4, OR9A2, PPEF2, PRDM2, SIX1, NXPH4, STK11, ECH1, GSN, TCOF1, YJU2B, ERLIN1,
FMN2, ACP7, CENPVL3, CENPVL2, CST9, MAD2L1BP, CYB5R2, GATA1, ING5, NDUFA9, AKAP3, CIMIP7, BCAR1, GSAP, PHYHD1, KLKB1, TESK2, SLC16A11, NKD2, GTF2F2, SPESP1, CTAGE1, CKAP2L, H1-5, NPIPB3,
NPIPB4, TTC23L, CSTL1, TSNARE1, CTSB, SPATA31D4, SPATA31D3, LOC102724652, EEF2, UBL4A, ASXL1, PCDHA6, GJB3, DISP2, ACTR1A, APOBEC3C, CRIPTO3, CCDC141, CLDN8, CCZ1B, DPP8, COPS6, CASP6, NAA35, PDLIM1,
CFLAR, DDB2, DDX42, TMEM26, LRRK2, NLRC3, INTS1, STMN2, ENG, ST8SIA6, PPFIA4, NFU1, LAPTM4A, UQCRQ, SGK1, LDLR, ADGRG6, CITED1, BRD10, TBC1D25, MROH1, OR52P1, GSDMB, HYCC2, ZNF836,
ALOXE3, ELP6, SRSF2, TTC34, MROH5, GRM6, REX1BD, ITM2C, ALKBH5, ZNF878, NCKAP1L, H2AC19, DAZL, DBX2, GAS1, GLRA2, URM1, ABHD16A, PHLDB1, SLAMF6, LRIG2, EDN3, LELP1, UQCRFS1, SDHAF3,
FXYD6-FXYD2, PHETA2, MEIOB, SLC13A2, NKPD1, HTR1E, DNAJC17, NCAPH2, CRTC1, LMNTD2, EXOC1L, THEM6, MAPKAPK3, TTLL3, GJD4, CREG1, COX4I2, GMEB2, SUSD2, OR13A1, NXNL1, OR2S2, CRISPLD1, ACADM, ADGRA1,
TRAK1, IFNG, FRS3, TOMM6, SPPL2A, COPRS, IFRD2, PDZD8, RUNDC3B, ARMC2, GZMM, DDX51, ZNF250, FARP2, TRAF6, INSYN2B, ANXA7, MT1H, TRIM48, OR10T2, RAPGEF4, FGF17, LTC4S, KDM8, TMEM43,
TTC39B, VAMP4, CCDC61, H2BW1, PJA2, LRRD1, PLEKHD1, RBM4B, SYNJ2, TMEM165, PLPPR3, MDM2, XAGE1A, TMPRSS6, H3-3B, IRF9, MC3R, TRPM3, HLA-DPA1, RUMY2, RUMY1, STX18, TAF2, SOAT1, KHDC1,
PRMT8, KRT73, TEKTL1, BICD2, SLC12A7, LSAMP, GSTT4, CES5A, PAPLN, EPSTI1, MS4A18, OR6X1, GK5, OOEP, LPO, LNPEP, LDHD, SPATA16, ADAM8, LCE1A, H3-7, FBXO15, SPRR1A, DND1, CHLSN,
TEAD4, FOXJ3, HOMER2, GPALPP1, UNC13D, PCIF1, COLEC11, BMP3, MICU1, SEMA5A, DCAF7, DOC2A, DTD1, WDR44, GLMP, CCDC159, KLK10, SNAP29, VHL, SH2D3C, ZAN, CATSPERZ, RPGRIP1, UBE2I, LAS1L,
CHI3L2, WWP1, NIPSNAP3B, CSE1L, OR8D2, ODF1, TMEM100, COX15, BBS10, SPRR5, DPY19L3, C1QTNF3, COPS7A, RPS13, THPO, DCAKD, FGFBP2, LRP8, SLC12A8, GPR142, EVPLL, PSMD9, SLC8A2, KBTBD6, PDZD11,
PCF11, RLN1, ZNF814, HMG20B, ALG11, SNX30, HDGF, MAP1S, PMS1, MBLAC1, FAM20B, TMEM106C, METTL23, DEFB115, TBC1D9B, TMBIM4, RNASEH1, APLNR, SPEM1, PARP10, CD300LF, TFB2M, CNST, CHST14, ZNF492,
HSBP1L1, SART1, USP29, EPN1, SIRPD, ACAA1, KIF4A, ZC3H4, OR5W2, MIS18BP1, CCER1, CAPN9, PRDX1, GID8, MARCHF6, CHMP5, TNK1, PHF2, BOLL, COG1, ZNF473, PRDM15, CGN, GJD3, PPRC1,
NTN1, SLURP1, MYL12B, SPMIP5, NCKAP5, CHST6, SFTPA2, KCNAB2, MYOM1, MAGED4, NUGGC, MPPE1, NPIPA6, ATP2C2, IRF2, NDUFB8, SLC39A4, EEPD1, ALDH6A1, KCTD2, TNFSF12-TNFSF13, PRKCH, WDSUB1, SYCP2L, SNCG,
PYDC5, PTPRF, KCNK10, TMED8, NUP88, GREM1, CD226, EOLA1, OR13C9, WBP11, ARL6IP4, MINDY4, CCNG2, MARK3, AURKA, CSTF1, TSC2, TJP3, YIF1B, TPO, FASTKD4, CD6, ANKRD13C, H3-5, ZFTA,
ZNF655, TNP1, CBX4, WFDC8, CAMK2D, CIPC, CENPO, NELFA, COLQ, SSBP1, BRD4, DBI, SSBP4, KPNA2, ADA2, PTPN9, KRTAP29-1, CD4, TARM1, ZBBX, USP32, H2BC14, CCDC33, VLDLR, POLR2M,
AKTIP, SLC5A4, PRR7, CROCC2, GRK7, DNAH17, ELF3, EFNA1, NDUFC1, MRI1, BSPRY, B3GNT4, SNX22, SMC5, VPS33B, CFC1B, ZBED5, OTC, RPGR, TUBAL3, HEBP1, CROCC, REEP2, PLEKHM2, ADAT1,
DENND4A, LONP1, PTPN6, SLC25A4, NOP58, LIN28A, MOGAT3, CDC42SE1, MPG, LGALS3BP, ZNF665, RAB27A, PIGB, MED8, CC2D1A, UBTFL1, KRT16, MAGEH1, RGMA, MAP4K4, ACTC1, PLEKHJ1, ZNF644, RNASE2, BRSK1,
FAM43B, SLC6A17, TMC1, CDCP1, ZNF157, PRR9, CD59, GOT1L1, RANBP6, COPS5, ZC3HAV1, ORAI1, MLLT11, CDO1, CBY3, ERH, IL1A, FPGT-TNNI3K, PPIH, OTOS, FAM171A1, ECI1, SOS1, ADO, CSNK1G2,
ZNF75A, UQCR10, CDK13, FAM174C, AWAT2, LFNG, RNF149, RNF103-CHMP3, RNF207, CARHSP1, OARD1, FOSL2, TMTC1, FRMD6, COX5A, MEPCE, BLID, LHFPL2, CISD3, ZNF660, FCRL1, TMEM119, OBP2A, MAD1L1, PKIA,
HASPIN, STMND1, CRH, GGH, PTCHD3, FBXL22, CAPN6, ZNF510, IPO4, CAMK2A, MBIP, FUCA2, PSMA2, MRPL32, HS3ST2, UBE2V1, GRIP2, ZBTB1, FOXL2NB, BMP8B, FOXL2, PACC1, BEND5, URAD, ABCE1,
MTFP1, ABHD11, RASGRF1, PLAA, ARRB2, GALR3, GRID2, APOL4, HPN, ELAPOR2, AGPAT4, UCMA, PARM1, GOSR2, PRB2, CYB561A3, TUBA8, FLACC1, POLL, ACOT1, LRRC26, NAB2, ATRN, TAS2R43, EIF2AK3,
TTC8, MAP9, CYGB, SLC28A1, CIAO2A, CUTA, RMND5A, CCDC85B, HMGN5, DRD1, DUS3L, DOK6, DCD, TRIM6-TRIM34, AKR1E2, ADH5, LRRC23, UQCC5, TMEM213, CYP3A43, KRT86, SLC26A6, CFAP300, EXOC6B, PNLDC1,
PHRF1, TRABD2A, TKFC, VKORC1, AKT2, RAD51C, PPOX, PPCDC, NCAN, CCNT1, CCNE2, PHF7, PDCD7, PRR23D2, BDH1, ZNF428, MT1M, DCAF8L1, AXL, DDX17, MEIKIN, ELOA2, LENEP, PRSS48, ARHGAP4,
ZNF816-ZNF321P, ZNF816, TNKS, SYNJ1, CLDN5, PROX2, BLOC1S4, GRK1, CNMD, FNIP1, SLC25A21, IL2RB, STK39, CPSF3, P2RX6, MRPS9, CRYGC, TNIK, APOL6, ARHGAP11A-SCG5, NID2, TAS1R3, MAU2, SUGP1, MMGT1,
CASP8, XKRX, LMF2, ZNF775, MTSS2, NR2C2AP, MICU3, RGCC, CUTC, GLI4, TEKT4, DNAJB13, CASK, PSEN1, CMC4, DAZAP2, CERS6, UCN3, GNAI2, ISM2, HRK, ZBED4, COX7A1, PLGLB2, NAA10,
YWHAE, ADAM21, PKN2, COX16, SYNJ2BP, SYNJ2BP-COX16, DMAC2, CNIH2, CSPP1, KPNA1, CYB561D1, SUCLA2, MRS2, CYP26C1, LPCAT3, E4F1, GUCY1B1, PF4, SLC2A5, TGFB3, MESP1, PSME3, PHF13, RAB3IL1, ZNF212,
DNMBP, ACP3, ACTG1, SPATA31C2, XPO1, SEZ6L2, GRAMD2B, HABP2, CLDN22, UBE3C, RPL23, ACSL6, OTOP1, MLF1, NDST1, SLAMF8, PRSS58, RTN4, ZBTB3, WWC3, MED13, RNF4, GLYR1, FLG2, CD109,
DNMT3L, CXCL10, NUDT15, KCNIP1, AKR1C3, SYCP2, EYA4, GABRG2, WDR5B, USF1, HMG20A, MAP6, BDNF, C8B, VPS13C, FBXO30, RAB11FIP2, ICAM3, STK33, BTN2A2, SLC25A45, CTRB1, NAF1, EMILIN3, PIGX,
WDR77, MRPS14, ZNF469, MALL, ZNF629, EPHA4, NEDD4, MAGEB17, CARD9, DUOXA2, KIF18B, TARP, DCTPP1, RAD18, SLCO1A2, MYOC, DYTN, RIMBP3B, MX1, BAX, TTC31, HOXB1, SLC37A4, MIS12, TINAGL1,
PTGES, TNFRSF13C, SFXN3, PCMTD1, ACKR1, IL12RB2, PRAF2, MEX3C, FAM222A, ZNF335, SLAMF7, NCBP2, NCBP2AS2, ZNF596, SERINC2, FBXW9, NBPF11, FHIP1A, CCDC124, TAMM41, CELA1, ACSBG2, MAB21L1, CRYGA, NUAK2,
NFXL1, AKAP13, ADM5, GNAL, HSPH1, HS3ST3A1, HERPUD1, PKD2L1, KLHL29, OLIG2, ELL, PXDNL, ATP6V0A2, FCER1G, KLHL9, SLC16A14, ANKRD10, MUSTN1, ATF7IP2, PTPMT1, MPPED2, ADRB1, LCTL, OR4X2, MESP2,
DUOX2, IRGQ, HS6ST3, USP17L2, USP17L7, HDAC10, CNNM2, DEPDC4, CRACR2B, RNF138, OR1D5, ZBTB46, SOX11, KRTAP1-4, IKBKE, NOL10, VDAC3, MELTF, TOR4A, DSCAML1, EPHB6, DHX34, GLG1, NBPF15, SPOUT1,
TAF11L9, TAF11L10, TAF11L8, DIPK2B, CYB5D2, SLIT3, NTN4, IFNGR1, DPEP2NB, ACTN4, ZSCAN21, PYY, NAGS, CDADC1, RUSC1, SPINK7, ECI2, AMH, PI4K2A, CD38, CAVIN4, GTF2H5, NAALADL1, GTF2F1, GNAQ,
AFF4, ZXDC, LMAN1, SCRT2, ALDH3A2, MAPRE1, CD300E, TSPO2, OIP5, FUT4, USP21, PIWIL4, PSD2, NME2, SMIM19, PRAP1, ATP6AP1, SFSWAP, LRRC8C, ERFE, C1QTNF1, PSMD8, SLC27A1, LIMD1, DIS3L,
ZNF761, ZNF28, SBDS, CETN1, F5, TREM2, NOP53, PSG8, GNB4, NME5, SLC41A3, PLD4, OAT, AHI1, MYO1F, CACNB2, YEATS2, ADAMTS14, ASB18, CPPED1, GNG14, COA8, ARHGAP8, PAGE3, PLEKHG2,
AK7, MICB, DUSP19, RHBDF1, SP8, SPEF1, PRR20E, ZNF708, ADAMTS15, H2AC4, CYP4Z1, RIMS1, FARSA, NEK3, IL31, SKIL, SPAG11B, CHGA, WASF1, CDC40, PRLH, NCAM2, NME4, IRGC, SSX2B,
CHAMP1, TUBA4A, MDH1B, FASTKD2, ENTPD7, WBP2NL, OR8B4, CTXN2, MYEF2, SLC12A1, LUM, PTDSS2, MLNR, SERPIND1, SNX13, CD27, MCAT, JCAD, UBR4, TEX55, ZNF232, TCF7, POF1B, CLCA2, BTK

Gene list: ZNF341
zinc finger protein 341.  (NCBI Entrez Gene Database, 84905)
Link: https://ncbi.nlm.nih.gov/gene/84905
